# mmu00790 Folate biosynthesis

Organism: Mus musculus
Source: miEAA, miRWalk Pathways mature

microRNAs (3):
mmu-miR-181b-5p, mmu-miR-122-5p, mmu-miR-124-3p
